Organism: Homo sapiens
Source: GenCC gene-disease validity submissions

Genes (4):
- COL6A2 (collagen type VI alpha 2 chain): supportive (autosomal dominant, Orphanet) PMID:18366090 PMID:20301676
- COL12A1 (collagen type XII alpha 1 chain): supportive (autosomal dominant, Orphanet) PMID:24334604
- COL6A3 (collagen type VI alpha 3 chain): supportive (autosomal dominant, Orphanet) PMID:18366090 PMID:20301676
- COL6A1 (collagen type VI alpha 1 chain): supportive (autosomal dominant, Orphanet) PMID:18366090 PMID:20301676

Disease: Ullrich congenital muscular dystrophy
Identifier: MONDO:0000355
